Disease: multisystem inflammatory syndrome in children and adults
Species: Homo sapiens
Database: GenCC gene-disease validity submissions
Identifier: MONDO:0035375

Genes (2):
- OAS2 (2'-5'-oligoadenylate synthetase 2): strong (autosomal recessive, PanelApp Australia) PMID:36538032
- RNASEL (ribonuclease L): moderate (autosomal recessive, PanelApp Australia) PMID:9351818 PMID:36538032
